Set: NCIH441
Species: Homo sapiens
Database: Harmonizome dataset CCLE Cell Line Gene Expression Profiles
Set type: cell line
Association: gene-cell line associations by differential expression of gene across cell lines
Measurement: gene expression by microarray

High expression (241):
B3GNT6, SFTPA2, ADGRF1, WFDC10B, RHBDL2, ENO1, FLJ23867, SPTB, PRELID2, NKX2-1-AS1, KCTD5, CTNNA1, MAP3K9, NAPSA, TREM1, RPL39L, AQP4, EHBP1L1, TLCD1, SLC22A31, KCNQ3, EPHX3, IKBKB, PHF12, SEMA4B,
MBOAT2, DNAH2, SRPX2, VSIG1, HMGB3P1, BSPRY, SH3RF2, KCNS3, TMEM156, NLRP12, ARHGAP27P1, ZNF341, LRP6, WFDC3, TMEM53, MET, TMEM235, NKX2-1, CD46, CDPF1, BAIAP2L1, KRT78, ESYT2, GORASP2, P2RY6,
TFAP2D, HCAR1, IL13RA1, RAPH1, SMPDL3B, SAMD12, GPD2, LOC152225, CTRC, SFTPB, STEAP4, WSB1, RPGRIP1, MAJIN, TXNDC17, HCG4, SMURF1, LPCAT1, PPP1R12B, MUC1, TMEM165, ITCH, SLC46A1, BLID, ALDOA,
B4GALNT3, RELA, PPBPP2, VEGFA, S100A5, ZNF19, C16orf89, CAPN8, SACK1A, HRH1, ERRFI1, CXCL17, RNF39, GTSE1, ALDOC, BTBD8, FAM20A, TOP6BL, MTG2, STS, BLTP2, ABCA4, RAB34, DOCK9, ATP10A,
SFTA3, MTMR3, TMEM125, MMP9, MALAT1, ACP6, FER1L4, TRAF4, MRPL14, TTTY12, RAI1, KDR, AGTR2, FRG2C, KIAA0825, LTBP3, STBD1, NOL3, DOC2A, TMEM63A, PROCA1, PYDC1, FLJ32255, C11orf68, CFL1,
SCNN1A, FAM89B, AAMDC, BRPF3, HS6ST2, BPESC1, DYNC2I1, HOPX, CYB5A, RCC1, UBAP1, CLDN9, MAPK13, RAB1B, CFLAR-AS1, RPH3AL, ARPC1B, CEP68, AFDN-DT, MYO6, ZFY-AS1, SLC60A1, TCF25, TMC5, SHOC1,
ACTR2, HLA-F-AS1, NPEPPS, CYP2B7P, RALB, FBXO34, MVP, RXFP3, SGSM2, POLA2, LMTK2, FAM9A, CD300LG, SRD5A3, ARPC1A, SELP, PACS1, MLNR, ODF2L, TMPRSS2, MUC4, GPX3, LOC100506124, TPCN1, LRP5,
SLC35F2, RSF1, BTC, TMEM45B, CAB39, NEK8, GPR37, SPAG4, SPRR2C, SIPA1, APP, QSOX1, LINC00342, SDF2, WASL, SIGLECL1, IL20RB, AFAP1-AS1, UCA1, SPAG5, VSTM2L, LOC100506379, CA13, INPP5B, EXOC4,
IDS, PAK1, LSMEM1, CRABP2, EPHA10, C1RL-AS1, OSMR, SCEL, DNAH5, GJD4, EPN2, DHRS9, TAS2R41, ABCA7, PHC2, SFTA2, ARFIP1, TRMT2B, USP35, MEPE, APOBEC1, PFN4, TBL1XR1, GCC1, LOC100506476,
MGC15885, SZRD1, CHI3L1, PCDHGA10, IL36R, TDRD1, LOC400692, KLHDC2, CAMTA2, EPPIN, CAPN12, SERTAD2, CAPN1, PRMT2, LINC00615, LRCH3

Low expression (149):
YAF2, ARID2, LOC100128164, ZCCHC10, TRMT6, SCAF11, CCT6A, PUS7L, TBC1D1, STAT5B, NSFL1C, NOTCH4, FNIP1, MATN4, PSMA2, ANO6, IRAK4, FASTKD5, PSMF1, HINT1, MRPS26, KDM2B, QRICH2, TACC1, NTPCR,
C12orf75, RANBP10, PXMP2, UQCRQ, APRG1, KLHL42, PPHLN1, LOC100506083, INTS15, USP26, ANKFN1, GARIN6, VPS16, RABGEF1, TEX2, KIF3A, UBE2DNL, ATXN7L1, CRLS1, ATP5MJ, ZCRB1, TTL, DIRC3, HSPA4, CCT6B,
TMEM64, PKIG, RNF216, RMC1, XRN2, BLMH, PLEKHA8P1, PDHX, VASH1, UBE2Q2, PSMA5, IDH3B, RPS27L, DDRGK1, BAZ1B, TBC1D20, ATP13A1, RTCA, EEF1A1, PSMA4, HNRNPL, SLC16A1, ADH4, EIF1B, ZCCHC3,
TMEM117, ZNF343, HCCS, CALML5, RIPOR1, MKKS, TRAF6, HSPH1, LANCL2, ASPN, MYH3, NDUFA13, RBCK1, C5orf15, OBI1, SEPTIN8, IL3RA, PPP3CC, LOC100289098, OBP2B, TMEM230, CAMK1, HIGD1A, FMNL2, PLEKHO1,
PPIA, TPPP3, RFK, KIF17, IMPA1, CCDC50, RBM26, PSMB7, HACL1, CFHR5, SETX, LSM1, ISLR2, ZBED3, CHPT1, EIF1AX, ZDBF2, PIGH, BRDT, LOC100507564, NRG4, SEC16A, PPEF2, DGLUCY, CLCC1,
SACM1L, ZKSCAN7, AP4E1, HSD17B2, SLC14A2, IFI27L1, BBIP1, AP5S1, CSTPP1, ATRN, PRPF38B, NNT, SCARF2, CCAR2, AGPAT5, OXCT1, MCM8, SNX11, CREM, LYRM7, MTFMT, PARG, PANK2, SORT1
